Organism: Gallus gallus
Source: Gene Ontology annotations
Aspect: molecular function
Evidence codes: IBA biological aspect of ancestor; IDA direct assay; IEA electronic annotation; ISS sequence or structural similarity; NAS non-traceable author statement

Genes annotated directly (6):
- CHRNA4 (cholinergic receptor nicotinic alpha 4 subunit): contributes to, IBA | enables, IEA; ISS
- CHRNA6 (cholinergic receptor nicotinic alpha 6 subunit): contributes to, IBA; IEA | enables, IEA; ISS
- CHRNA7 (cholinergic receptor nicotinic alpha 7 subunit): enables, IEA; ISS; ISS PMID:8145738 | contributes to, IBA
- CHRNA8 (neuronal acetylcholine receptor subunit alpha-7-like): enables, IEA
- CHRNB1: enables, IEA
- CHRNB2 (cholinergic receptor nicotinic beta 2 subunit): contributes to, IBA | enables, IEA; ISS

Genes annotated directly: contributes to, IBA | enables, IEA (6):
CHRNA10, CHRNA2, CHRNA3, CHRNA9, CHRNB4, CHRNG

Genes annotated directly: contributes to, IBA; IEA | enables, IEA (4):
CHRNA1, CHRNA5, CHRNB3, CHRND

Complexes and other annotated entities (8):
- Neuronal nicotinic acetylcholine receptor complex, 2xalpha4-3xbeta2: enables, NAS PMID:10908297
- Neuronal nicotinic acetylcholine receptor complex, alpha9: enables, IDA PMID:25193338
- Neuronal nicotinic acetylcholine receptor complex, alpha3-alpha6-beta4: enables, ISS
- Neuronal nicotinic acetylcholine receptor complex, alpha9-alpha10: enables, IDA PMID:25193338
- Neuronal nicotinic acetylcholine receptor complex, alpha7: enables, IDA PMID:9215704
- Neuronal nicotinic acetylcholine receptor complex, alpha3-alpha6-beta2-beta3: enables, ISS
- Neuronal nicotinic acetylcholine receptor complex, 3xalpha4-2xbeta2: enables, IDA PMID:10908297
- Muscle-type nicotinic acetylcholine receptor complex, alpha1-beta1-delta-gamma: enables, NAS PMID:21480901

GO term: acetylcholine-gated monoatomic cation-selective channel activity
Selectively enables the transmembrane transfer of a cation by a channel that opens upon binding acetylcholine.
Identifier: GO:0022848
Synonyms: acetylcholine-activated cation-selective channel activity; acetylcholine-gated cation channel activity; ionotropic acetylcholine receptor activity; nAChR; nicotinergic acetylcholine receptor activity; nicotinic acetylcholine-activated cation-selective channel activity
Parent terms: is a excitatory extracellular ligand-gated monoatomic ion channel activity; is a postsynaptic neurotransmitter receptor activity; is a ligand-gated monoatomic cation channel activity; is a transmitter-gated monoatomic ion channel activity involved in regulation of postsynaptic membrane potential
